# regulation of circadian sleep/wake cycle, REM sleep (GO:0042320)

Organism: Homo sapiens
Source: miEAA, GO Annotations indirect mature

microRNAs (13):
- hsa-miR-6788-5p
- hsa-miR-3192-5p
- hsa-miR-514b-5p
- hsa-miR-1291
- hsa-miR-6791-5p
- hsa-miR-30c-1-3p
- hsa-miR-6878-5p
- hsa-miR-6775-3p
- hsa-miR-8085
- hsa-miR-6873-5p
- hsa-miR-30c-2-3p
- hsa-miR-4292
- hsa-miR-6731-5p
